# negative regulation of membrane tubulation (GO:1903526)

Organism: Homo sapiens
Source: miEAA, GO Annotations indirect mature

microRNAs (132):
- hsa-miR-548aj-5p
- hsa-miR-130a-3p
- hsa-miR-519c-3p
- hsa-miR-106b-5p
- hsa-miR-7843-5p
- hsa-let-7i-5p
- hsa-miR-329-3p
- hsa-miR-148a-3p
- hsa-miR-1252-3p
- hsa-miR-3169
- hsa-miR-4722-5p
- hsa-miR-302c-5p
- hsa-miR-519b-3p
- hsa-miR-20b-5p
- hsa-miR-5011-5p
- hsa-miR-877-5p
- hsa-miR-6879-5p
- hsa-miR-1248
- hsa-miR-519d-3p
- hsa-miR-6868-5p
- hsa-miR-92a-3p
- hsa-let-7g-5p
- hsa-miR-1178-3p
- hsa-miR-27a-3p
- hsa-miR-92b-3p
- hsa-miR-548p
- hsa-miR-4632-5p
- hsa-miR-329-5p
- hsa-miR-454-3p
- hsa-miR-6868-3p
- hsa-miR-3944-5p
- hsa-miR-202-3p
- hsa-miR-363-3p
- hsa-miR-4799-3p
- hsa-miR-19a-3p
- hsa-miR-4436b-3p
- hsa-miR-2392
- hsa-let-7b-5p
- hsa-miR-3128
- hsa-miR-4775
- hsa-miR-552-5p
- hsa-miR-3125
- hsa-miR-4784
- hsa-miR-548aw
- hsa-miR-143-5p
- hsa-miR-622
- hsa-miR-3916
- hsa-let-7f-5p
- hsa-miR-3665
- hsa-miR-548x-5p
- hsa-miR-130b-3p
- hsa-miR-25-3p
- hsa-miR-548at-5p
- hsa-miR-526b-3p
- hsa-miR-4295
- hsa-miR-367-3p
- hsa-miR-142-3p
- hsa-miR-216a-3p
- hsa-let-7c-5p
- hsa-miR-873-5p
- hsa-miR-4761-3p
- hsa-let-7a-5p
- hsa-miR-1286
- hsa-miR-379-5p
- hsa-miR-4500
- hsa-miR-520g-3p
- hsa-miR-32-5p
- hsa-miR-152-3p
- hsa-miR-323a-3p
- hsa-miR-615-3p
- hsa-miR-495-3p
- hsa-miR-5683
- hsa-miR-6875-5p
- hsa-miR-3681-3p
- hsa-miR-7-1-3p
- hsa-miR-1277-5p
- hsa-miR-586
- hsa-miR-590-3p
- hsa-miR-1256
- hsa-miR-1468-3p
- hsa-miR-3666
- hsa-miR-1237-3p
- hsa-miR-93-5p
- hsa-miR-711
- hsa-let-7d-5p
- hsa-miR-548e-5p
- hsa-miR-4528
- hsa-miR-4708-3p
- hsa-miR-4697-3p
- hsa-miR-6840-3p
- hsa-miR-106a-5p
- hsa-miR-4735-5p
- hsa-miR-98-5p
- hsa-miR-765
- hsa-miR-128-3p
- hsa-miR-6735-5p
- hsa-miR-3646
- hsa-let-7e-5p
- hsa-miR-4650-3p
- hsa-miR-27b-3p
- hsa-miR-301b-3p
- hsa-miR-548c-3p
- hsa-miR-3150b-3p
- hsa-miR-4720-5p
- hsa-miR-7-2-3p
- hsa-miR-5588-5p
- hsa-miR-657
- hsa-miR-17-5p
- hsa-miR-124-3p
- hsa-miR-548g-5p
- hsa-miR-5688
- hsa-miR-19b-3p
- hsa-miR-520h
- hsa-miR-665
- hsa-miR-4678
- hsa-miR-6809-5p
- hsa-miR-4740-5p
- hsa-miR-6859-5p
- hsa-miR-4458
- hsa-miR-548f-5p
- hsa-miR-561-3p
- hsa-miR-5681b
- hsa-miR-4451
- hsa-miR-362-3p
- hsa-miR-301a-3p
- hsa-miR-148b-3p
- hsa-miR-190a-3p
- hsa-miR-519a-3p
- hsa-miR-20a-5p
- hsa-miR-1193
- hsa-miR-3529-5p
- hsa-miR-223-3p
